Organism: Mus musculus
Source: Alliance of Genome Resources curated wild-type expression
Aspect: anatomical structure

Genes expressed here (19):
- Bach2 (BTB and CNC homology, basic leucine zipper transcription factor 2): (TS23, RNA in situ)
- Casp4 (caspase 4, apoptosis-related cysteine peptidase): (TS23, RNA in situ)
- Ccdc86 (coiled-coil domain containing 86): (TS23, RNA in situ)
- Dusp6 (dual specificity phosphatase 6): (TS23, RNA in situ)
- Emx2 (empty spiracles homeobox 2): (TS23, RNA in situ)
- Etv4 (ets variant 4): (TS23, RNA in situ)
- Gm3134 (predicted gene 3134): (TS23, RNA in situ)
- Gpr176 (G protein-coupled receptor 176): (TS23, RNA in situ)
- Hnf1b (HNF1 homeobox B): (TS23, RNA in situ)
- Lhx1 (LIM homeobox protein 1): (TS23, RNA in situ); (TS27, RNA in situ); 1 more
- Ltbp1 (latent transforming growth factor beta binding protein 1): (TS23, RNA in situ)
- Myc (Myc proto-oncogene, bHLH transcription factor): (TS23, RNA in situ)
- Pax8 (paired box 8): (TS23, RNA in situ)
- Pou3f1 (POU domain, class 3, transcription factor 1): (TS23, RNA in situ)
- Pou3f3 (POU domain, class 3, transcription factor 3): (TS23, RNA in situ)
- Sall1 (spalt like transcription factor 1): (TS23, RNA in situ)
- Sox9 (SRY (sex determining region Y)-box 9): (TS27, RNA in situ); (TS23, RNA in situ)
- Tfap2b (transcription factor AP-2 beta): (TS23, RNA in situ)
- Wfdc2 (WAP four-disulfide core domain 2): (TS23, RNA in situ)

Structure: renal connecting segment of renal vesicle
Identifier: EMAPA:31541
Parent terms: part of renal vesicle
